Gene list: Cochlear Ganglion Degeneration MP:0002857
Species: Mus musculus
Database: Enrichr library MGI Mammalian Phenotype Level 4 2024
Set type: genes associated with a phenotype
Resource: http://www.informatics.jax.org/

Genes (59):
- Adgrv1 (adhesion G protein-coupled receptor V1)
- Ap3d1 (adaptor-related protein complex 3, delta 1 subunit)
- Apoe (apolipoprotein E)
- Arsa (arylsulfatase A)
- Atp2b2 (ATPase, Ca++ transporting, plasma membrane 2)
- Atp8a2 (ATPase, aminophospholipid transporter-like, class I, type 8A, member 2)
- Cacna1d (calcium channel, voltage-dependent, L type, alpha 1D subunit)
- Casp3 (caspase 3)
- Cdh23 (cadherin related 23 (otocadherin))
- Clic5 (chloride intracellular channel 5)
- Clrn1 (clarin 1)
- Elmod1 (ELMO/CED-12 domain containing 1)
- Espn (espin)
- Eya1 (EYA transcriptional coactivator and phosphatase 1)
- Fbxo2 (F-box protein 2)
- Gabra5 (gamma-aminobutyric acid type A receptor subunit alpha 5)
- Gabrb2 (gamma-aminobutyric acid type A receptor subunit beta 2)
- Gabrb3 (GABRB3, gamma-aminobutyric acid type A receptor subunit beta 3)
- Gfi1 (growth factor independent 1 transcription repressor)
- Gpx1 (glutathione peroxidase 1)
- Grxcr1 (glutaredoxin, cysteine rich 1)
- Idua (iduronidase, alpha-L)
- Igf1 (insulin-like growth factor 1)
- Kcne1 (potassium voltage-gated channel, Isk-related subfamily, member 1)
- Kcnj10 (potassium inwardly-rectifying channel, subfamily J, member 10)
- Kcnq1 (potassium voltage-gated channel, subfamily Q, member 1)
- Kit (Kit proto-oncogene receptor tyrosine kinase)
- Tbx1 (T-box 1)
- Marveld2 (MARVEL (membrane-associating) domain containing 2)
- Mcoln3 (mucolipin 3)
- Myo15a (myosin XVA)
- Myo6 (myosin VI)
- Myo7a (myosin VIIA)
- Ndp (Norrie disease (pseudoglioma) (human))
- Nfkb1 (nuclear factor of kappa light polypeptide gene enhancer in B cells 1, p105)
- Ngfr (nerve growth factor receptor (TNFR superfamily, member 16))
- Pcdh15 (protocadherin 15)
- Phex (phosphate regulating endopeptidase homolog, X-linked)
- Polg (polymerase (DNA directed), gamma)
- Pou4f3 (POU domain, class 4, transcription factor 3)
- Rgn (regucalcin)
- S1pr2 (sphingosine-1-phosphate receptor 2)
- Scarb2 (scavenger receptor class B, member 2)
- Slc12a6 (solute carrier family 12, member 6)
- Slc12a7 (solute carrier family 12, member 7)
- Slc17a8 (solute carrier family 17 (sodium-dependent inorganic phosphate cotransporter), member 8)
- Slc26a5 (solute carrier family 26, member 5)
- Slc4a7 (solute carrier family 4, sodium bicarbonate cotransporter, member 7)
- Slc7a8 (solute carrier family 7 (cationic amino acid transporter, y+ system), member 8)
- Slc9a1 (solute carrier family 9 (sodium/hydrogen exchanger), member 1)
- Sod1 (superoxide dismutase 1, soluble)
- Srrm4 (serine/arginine repetitive matrix 4)
- Synj2 (synaptojanin 2)
- Tmc1 (transmembrane channel-like gene family 1)
- Tmprss3 (transmembrane protease, serine 3)
- Tmtc4 (transmembrane and tetratricopeptide repeat containing 4)
- Tub (TUB bipartite transcription factor)
- Ush1c (USH1 protein network component harmonin)
- Usp53 (ubiquitin specific peptidase 53)
